Eumops glaucinus: curated Gene Ontology annotations
Source: UniProt-GOA
Evidence codes: ISS sequence or structural similarity

mitochondrial inner membrane (cellular component, GO:0005743)
- MT-CYB (Cytochrome b): located in, ISS
